Organism: Homo sapiens
Source: miEAA, NPInter precursor

microRNAs (9):
- hsa-mir-107
- hsa-mir-137
- hsa-mir-24-1
- hsa-mir-29c
- hsa-mir-30c-1
- hsa-mir-32
- hsa-mir-320a
- hsa-mir-451a
- hsa-mir-6766

microRNA set: NONHSAG001663
